Gene list: mir132
Species: Homo sapiens
Database: Harmonizome dataset GeneRIF Biological Term Annotations
Set type: biological term
Association: gene-biological term associations from literature-supported statements describing functions of genes
Measurement: association by literature curation

Genes (18):
CCL2, CCNE1, CXCL8, EP300, LIN28B, MIR132, MIR145, MIR155, MIR16-1, MIR200A, MIR212, MTOR, RASA1, RB1, RELA, SIRT1, SREBF1, STAT4
